VNN1 (Homo sapiens): relations recorded in MSigDB transcription factor motif sets

VNN1 has its expression controlled by LEF1; MAX; MYC.